Organism: Homo sapiens
Source: ChEA3 tissue library, heart
Content: genes co-expressed with the factor in samples of this tissue

Co-expressed genes (300):
CDH5 CD93 ERG MYCT1 SOX7 PCDH12 EMCN ECSCR PECAM1 PDGFB MCAM PRR29 ESAM CD34 ROBO4 GIMAP6 MFNG RP11-693N9.2 PPP1R16B CLEC14A TM4SF18 GRAP S1PR1 MMRN2 FAM124B
GIMAP8 CALCRL SCARF1 GIMAP4 LRRC70 DLL4 APLN CARD8 NRN1 ARHGEF15 CAV1 RHOB RASIP1 ICAM2 FLT4 C1orf115 MGAT4A ADGRL4 CARD16 CLEC1A IL3RA TIE1 MPZL2 NRARP CASP12
TDRD10 HMGB3P10 TNFSF10 PTPRB LDB2 GNGT2 DIPK2B SH2D3C TIPE1 RAMP2 LYL1 NR5A2 GJA4 ARAP3 ALDH1A1 GLCE AFAP1L1 TMCC3 DOCK6 FLI1 SEC14L1 CYTH1 VSIG2 RPL7P18 EXOC3L1
AC255361.1 TCIM EFCAB14 MTCO1P15 COQ2 CYYR1 MTND4P23 BMX PALMD RPIA ELK3 MT-CYB EIF4HP2 CREB5 RHOJ MTND5P14 SCHIP1 MTMR10 PABIR1 NRROS FMNL3 FAM180B MTCO1P40 PMP22 HSPA12B
SLC43A3 MTCO1P24 RBP7 ABI3 CIDEB TREML2 TM6SF1 HEYL MT-ND1 SELP RP11-512F24.1 EFNA1 MTND6P3 NOSTRIN MTCYBP3 PLXDC1 GIPC2 ZFP36L2 AC015688.3 CARD10 LHX6 IFIH1 CCL14 ST6GAL1 LOXHD1
DOCK9 RAPGEF5 RPS23P8 FOXO1 DNAJB4 CYCSP45 RPL21P28 SUMO2P1 HNRNPA1P10 GRK5 TCF4 MTND5P25 ELK4 FAM110D GIMAP5 AC007790.4 NFIB STOM PGF RP11-111F16.2 HNRNPA3P12 LIMS2 ZNF962P IL6STP1 ADGRF5P1
C1QTNF5 FCHSD2 MTUS1 RP11-456P18.2 MTND4P16 MT-ATP6 GIPC3 MEOX1 LPAR6 GNRH1 HNRNPA3P11 SEMA3G BCAP31P1 CLDN5 RPL17P33 MMEL1 FOSL1P1 RNF146 PARP12 RP11-92K2.2 ITM2A TSHZ1 CACYBPP2 HBEGF LCP2
ETS1 PIK3CG TFEC DLL1 MTCYBP32 MT-ND4 CX3CL1 CYLC2 AQP1 THSD7A ZNF355P GPR4 PLEKHG1 TSPAN18 FUT1 HNRNPA3P10 TSPAN12 GIMAP7 ARHGAP27 KLHL32 RNASE1 IFI44 HLA-E NEURL1B SNRPEP6
TMEM273 RPL21P120 AC083862.6 RPL17P43 RP11-38C17.1 AC073109.2 TNFSF18 MC2R THBD SCN4B TNRC18P1 CRYBB3 GOLGA6L2 CRYAB THAP12P3 RPL12P2 FABP5 SPATA2P1 RPL9P32 CD74 RP11-106E7.1 HNRNPA1P63 TAMALIN HHIP RP11-447H19.3
CDH23 LTBP4 RGCC RP1-169K13.3 PKMP3 NDUFB9 ACVRL1 LHFPL6 SMTN HNRNPA1P50 BMPR2 HSPD1P10 TEK C1QTNF2 RPS3AP6 HAUS6P3 MTMR9LP RP11-84H6.1 CLEC2B NDUFS5 EFCC1 PRB1 CD40LG PSMC1P2 CDKN2C
SPARCL1 RP11-460N11.2 MTCO2P15 CNRIP1 CLDND1 CMPK2 RPL29P11 CTC-451P13.1 GALNT18 TM2D3 MTATP6P1 TRIM69 HTR5BP FES SERBP1P1 MAP2 PCDH1 GAPDHP59 GYPC RP11-340I6.6 TMX2-CTNND1 CD9 ICOSLG MTND1P36 ZDHHC14
RPL5P9 RP11-426K3.1 ADORA2A AC016739.2 SUMO1P3 PREX2 FABP3 HPCAL1 RPS26P47 RP11-777J24.1 GPRC5B USHBP1 TNFRSF4 RASSF3 ARL15 EGFL7 USP2 RPL9P7 HNRNPA1P42 MYO15B LDAF1 NDUFAF5 RP11-170N16.2 RP4-814D15.2 AC009487.6

Transcription factor: BCL6B (BCL6B transcription repressor)
